Organism: Homo sapiens
Source: Comparative Toxicogenomics Database

Marker or mechanism genes (22):
- AHR (aryl hydrocarbon receptor): PMID 8692887
- APC (APC regulator of Wnt signaling pathway): PMID 27725143
- APOE (apolipoprotein E): PMID 11095479
- APP (amyloid beta precursor protein): PMID 27117003
- BDKRB1 (bradykinin receptor B1): PMID 20096676
- CYP1A2 (cytochrome P450 family 1 subfamily A member 2): PMID 10445756
- DNASE2 (deoxyribonuclease 2, lysosomal): PMID 20974942
- EIF2AK1 (eukaryotic translation initiation factor 2 alpha kinase 1): PMID 25411909
- FAS (Fas cell surface death receptor): PMID 21880982, 36999444
- FLT3 (fms related receptor tyrosine kinase 3): PMID 27725143
- HBB (hemoglobin subunit beta): PMID 29255069
- KRAS (KRas proto-oncogene, GTPase): PMID 27725143
- MAPT (microtubule associated protein tau): PMID 27117003
- MECOM (MDS1 and EVI1 complex locus): PMID 27725143
- NFE2L2 (NFE2 like bZIP transcription factor 2): PMID 29255069
- NOTCH1 (notch receptor 1): PMID 25585350
- NRAS (NRAS proto-oncogene, GTPase): PMID 27725143
- OCLN (occludin): PMID 17015055
- OVAAL (ovarian adenocarcinoma amplified long non-coding RNA): PMID 24051191
- PEPD (peptidase D): PMID 16470701
- PSEN1 (presenilin 1): PMID 27117003
- STAT5B (signal transducer and activator of transcription 5B): PMID 29200404

Disease: Splenomegaly
Identifier: MESH:D013163
